cyproheptadine
Homo sapiens, DrugCentral

Targets (35):
- ABCB1 (ATP binding cassette subfamily B member 1): transporter
- ADRA1A (adrenoceptor alpha 1A): pKi 7.4; gpcr
- ADRA1B (adrenoceptor alpha 1B): pKi 7.6; gpcr
- ADRA1D (adrenoceptor alpha 1D): pKi 6.9; gpcr
- ADRA2A (adrenoceptor alpha 2A): pKi 6.975; gpcr
- ADRA2B (adrenoceptor alpha 2B): pKi 7.77; gpcr
- ADRA2C (adrenoceptor alpha 2C): pKi 6.733; gpcr
- CALM1 (calmodulin 1): cytosolic other
- CALM2 (calmodulin 2): cytosolic other
- CALM3 (calmodulin 3): cytosolic other
- CHRM1 (cholinergic receptor muscarinic 1): pKi 8; gpcr
- CHRM2 (cholinergic receptor muscarinic 2): pKi 8; gpcr
- CHRM3 (cholinergic receptor muscarinic 3): pKi 8; gpcr
- CHRM4 (cholinergic receptor muscarinic 4): pKi 8.66; gpcr
- CHRM5 (cholinergic receptor muscarinic 5): pKi 8.559; gpcr
- DRD1 (dopamine receptor D1): pKi 6.932; gpcr
- DRD2 (dopamine receptor D2): pKi 6.951; gpcr
- DRD3 (dopamine receptor D3): pKi 8.097; gpcr
- HRH1 (histamine receptor H1): antagonist; mechanism of action; pKi 10.222; gpcr
- HRH2 (histamine receptor H2): pKi 6.71; gpcr
- HRH4 (histamine receptor H4): pKi 8.185; gpcr
- HTR1A (5-hydroxytryptamine receptor 1A): pKi 7.229; gpcr
- HTR1D (5-hydroxytryptamine receptor 1D): pKi 5.886; gpcr
- HTR2A (5-hydroxytryptamine receptor 2A): pKi 8.419; gpcr
- HTR2B (5-hydroxytryptamine receptor 2B): pKi 8.812; gpcr
- HTR2C (5-hydroxytryptamine receptor 2C): pKi 8.652; gpcr
- HTR6 (5-hydroxytryptamine receptor 6): pKi 6.8; gpcr
- HTR7 (5-hydroxytryptamine receptor 7): pKi 6.9; gpcr
- KCNH2 (potassium voltage-gated channel subfamily H member 2): pKi 4.855; ion channel
- SCN1A (sodium voltage-gated channel alpha subunit 1): pIC50 6; ion channel
- SCN2A (sodium voltage-gated channel alpha subunit 2): pIC50 6; ion channel
- SCN3A (sodium voltage-gated channel alpha subunit 3): pIC50 6; ion channel
- SETD7 (SET domain containing 7, histone lysine methyltransferase): pIC50 4.7; enzyme
- SLC6A2 (solute carrier family 6 member 2): pKi 6.54; transporter
- SLC6A4 (solute carrier family 6 member 4): pKi 5.39; transporter
